Transcription factor: PRMT3 (protein arginine methyltransferase 3)
Species: Homo sapiens
Database: ChEA3 tissue library, heart
Content: genes co-expressed with the factor in samples of this tissue

Co-expressed genes (300):
GUF1, PPP4R3A, ZMYM5, ARMC1, ZBED8L, MTRF1, CGGBP1, PEX13, ZNF770, ZFR, RBM27, ARL14EP, TRAPPC6B, LRRC40, CEP20, ZBTB6, NBN, ASNSD1, TENT2, EPC2, POLR2M, DCLRE1A, SNRNP48, SACM1L, TRMT13,
FBXO28, GNPDA2, ITCH, ZDHHC17, ARHGAP12, DCPH1, TADA1, MTNAP1, SOCS4, MED21, PRORP, COX15, STYX, KLHDC10, PDZD8, MSANTD4, ATL2, NADK2, DCAF17, YIPF6, MARCHF6, QRSL1, PRELID3B, CAPN7, STXBP3,
PIK3R4, GCFC2, IBTK, IPO7, EXOC5, BAG5, AGFG1, ARMC8, TOMM70, AEBP2, TSEN15, TEFM, MTMR9, ABRAXAS2, VEZF1, FBXO34, WASL, LANCL1, CUL2, RANBP6, SEPSECS, RCBTB1, POLR2B, FASTKD2, INTS2,
CPNE3, CCDC126, ZCCHC4, LRPPRC, RRP15, TRMT11, KBTBD2, TCAIM, WDR20, OTUD4, RIMOC1, MAP3K7, GORAB, ZNF518B, C9orf72, OPA1, COG3, SH3GLB1, RBAK, TAF9B, THAP12, UFL1, CHIC1, ICE1, KIAA1143,
CLPX, SEC24B, KIF3A, ZNF12, EXOC1, EIF2S1, ASF1A, TPP2, AP1AR, CCNT2, FAN1, PJA2, WDR48, KPNA3, RP11-835E18.4, YOD1, EXOC8, TEAD1, CLDND1, TRPC1, GZF1, TMED8, UBE4A, DCTN4, APPL1,
EIF2A, ZBTB33, DPP8, WDR35, SLC30A6, UPRT, SLC25A46, AKAP11, AP5M1, FHIP2A, HSPA9, MANEA, USP38, PHF10, BBS10, STAM2, KMT5B, ZNF542P, HSD17B4, MED20, PPP2R5C, TASP1, RCHY1, WDR5B, NMD3,
NUP58, OTUD6B, TRUB1, SLC25A40, ZNF507, ATAD1, AASDH, VPS54, AGTPBP1, FOXN2, PWWP2A, PIK3CA, ICE2, BPNT2, TNKS, EFCAB7, ABCD3, NUFIP2, C5orf15, KLHL15, EIF4G2, FOXJ3, ATE1, KPNA4, PTCD2,
MED17, STX7, YME1L1, FASTKD3, GPBP1, MRPS30, PPP1CC, SYNJ1, NAA30, IKZF5, NAPEPLD, SELENOI, STT3B, TRNT1, RBPJ, JMY, DCK, TMEM106B, MAP2K4, DDHD2, DZIP3, BLZF1, CLDN12, CASD1, MAPK8,
ZFP91, NR1D2, MKLN1, ANKRD46, ATF2, FPGT, RNF139, SMIM13, PLAA, POLR3F, ZNF480, RNGTT, CUL4A, SLC38A1, RIC8B, USP46, SEPTIN10, VPS36, ZW10, AHCTF1, TRAPPC8, ZFYVE9, SLC30A9, LYSMD3, N4BP1,
ERGIC2, NCBP1, MSL2, RAD1, ERI2, DDX59, ZSCAN9, HAT1, ZBTB26, RAVER2, LIG4, MOB1B, FAM199X, INPP4A, DYRK1A, KIF5B, IPO8, NAPG, SUPT7L, TMEM184C, ANGEL2, PHF20, NEK1, VAPA, MAP4K3,
SPIN1, GOLPH3, EIF5, MAP3K2, RNF19A, BRCC3, ARFGEF1, XIAP, VEZT, TMEM170B, CNEP1R1, FCHO2, RNF170, FAM135A, IFT88, ZNF33A, ATPSCKMT, HBS1L, SLC71A1, RABL3, RCOR3, FBXL3, WDSUB1, CMTR2, NR2C2,
ZNF776, HECTD1, OTUD3, PCCA, MMGT1, USP7, CBR4, SUDS3, FAM8A1, ATG5, RBM18, TBK1, TNRC6A, PALS1, TSNAX, MTFR1, KCTD6, ABCA11P, BMPR1A, SPG11, PDIK1L, PEX12, MIA3, NAPB, CFAP418
